Constitutive Signaling by EGFRvIII
Homo sapiens, Harmonizome dataset Reactome Pathways 2014

Link: http://www.reactome.org/PathwayBrowser/#/R-HSA-5637810
Set type: pathway

Genes (15):
- KRAS (KRas proto-oncogene, GTPase)
- EGF (epidermal growth factor)
- SHC1 (SHC adaptor protein 1)
- SOS1 (SOS Ras/Rac guanine nucleotide exchange factor 1)
- NRAS (NRAS proto-oncogene, GTPase)
- HSP90AA1 (heat shock protein 90 alpha family class A member 1)
- CDC37 (cell division cycle 37, HSP90 cochaperone)
- GAB1 (GRB2 associated binding protein 1)
- GRB2 (growth factor receptor bound protein 2)
- PLCG1 (phospholipase C gamma 1)
- HRAS (HRas proto-oncogene, GTPase)
- CBL (Cbl proto-oncogene)
- PIK3R1 (phosphoinositide-3-kinase regulatory subunit 1)
- EGFR (epidermal growth factor receptor)
- PIK3CA (phosphatidylinositol-4,5-bisphosphate 3-kinase catalytic subunit alpha)
